Organism: Homo sapiens
Source: Harmonizome dataset GO Molecular Function Annotations 2015
Set type: molecular function

Genes (13):
- ACOT1 (acyl-CoA thioesterase 1)
- ACOT11 (acyl-CoA thioesterase 11)
- ACOT13 (acyl-CoA thioesterase 13)
- ACOT2 (acyl-CoA thioesterase 2)
- ACOT4 (acyl-CoA thioesterase 4)
- ACOT7 (acyl-CoA thioesterase 7)
- ACOT8 (acyl-CoA thioesterase 8)
- ACSBG2 (acyl-CoA synthetase bubblegum family member 2)
- BAAT (bile acid-CoA:amino acid N-acyltransferase)
- GNPAT (glyceronephosphate O-acyltransferase)
- PPT1 (palmitoyl-protein thioesterase 1)
- THEM4 (thioesterase superfamily member 4)
- THEM5 (thioesterase superfamily member 5)

Gene set: acyl-coa hydrolase activity
Catalysis of the reaction: acyl-CoA + H2O = CoA + a carboxylate. (Gene Ontology, GO_0047617)
Link: http://amigo.geneontology.org/amigo/term/GO:0047617
